Organism: Mus musculus
Source: MSigDB 2026.2.Mm, Mammalian Phenotype Ontology

Members (7):
Adamts17 Chsy1 Cyp26b1 Disp1 Kdm6b Pkdcc Ror2

Set: MP_DELAYED_CHONDROCYTE_DIFFERENTIATION
delay in the process in which a chondroblast acquires specialized structural and/or functional features of a chondrocyte
Exact source: MP:0014106
